# ATP1A1-AS1

Organism: Homo sapiens
Source: Enrichr library lncHUB lncRNA Co-Expression
Set type: genes whose expression correlates most with the named gene across public RNA-seq samples
Resource: https://amp.pharm.mssm.edu/lnchub/

Genes (100):
ABTB2, ADGRF3, ADGRG1, AFG3L2, AIF1L, AQP2, ARHGAP24, ATP1A1, ATP1B1, ATP5F1A, ATP5F1B, ATP6V1A, BACE2, BBS12, BSND, CASR, CD59, CDH16, CGNL1, CLCN5, CLCNKA, CLCNKB, CLDN10, CLDN19, CLN5,
CMTM4, COBLL1, COL4A3, COL4A4, CPVL, CTDSPL, CYFIP2, CYS1, DLST, DNAJC11, DUSP9, EGF, EMX1, ESRRB, ESRRG, FBXO7, FMN1, FXYD2, FXYD4, GPAT3, HIBADH, HOXD8, HSD11B2, HSPA2, IGSF3,
KCNJ1, KCNJ16, KIFC3, LRPAP1, LURAP1, MGAT5, MITF, MRPS6, MYO10, MYO1D, NMNAT1, NR3C2, OGDH, OVCH2, PACSIN2, PAQR5, PDE1A, PLCL1, PLEKHB2, PMEL, PPARGC1A, PRDM16, PRR35, PTGER3, PTPN3,
PTPRJ, RAB17, RAP1GAP, SCNN1G, SIM1, SLC12A1, SLC5A3, SLC60A1, SLC9A3, SMIM5, SORT1, SOX10, ST3GAL6, SUCLG1, TBC1D4, TFCP2L1, TGOLN2, TMEM207, TMEM213, TMEM72, TRIM2, TYR, UMOD, UXS1, VEPH1
